Organism: Sus scrofa
Source: Gene Ontology annotations
Aspect: molecular function
Evidence codes: IBA biological aspect of ancestor; IEA electronic annotation

Genes annotated directly (1):
- RETSAT (retinol saturase): enables, IEA; IBA

GO term: all-trans-retinol 13,14-reductase activity
Catalysis of the reaction: all-trans-13,14-dihydroretinol + A = all-trans-retinol + AH(2). Note that this reaction has only been observed to occur in the opposite direction.
Identifier: GO:0051786
Synonyms: (13,14)-all-trans-retinol saturase activity; all-trans-13,14-dihydroretinol:acceptor 13,14-oxidoreductase activity; all-trans-retinol:all-trans-13,14-dihydroretinol saturase activity
Parent terms: is a oxidoreductase activity, acting on the CH-CH group of donors
